Organism: Danio rerio
Source: ZFIN single-gene phenotypes, by affected structure or process
Aspect: zebrafish anatomy

Genes whose perturbation gives this phenotype (15):
- akap12b (A-kinase anchoring protein 12b): (morphology) WIK/AB + MO2-akap12b ZDB-PUB-070629-13
- cdk2 (cyclin dependent kinase 2): (increased amount) AB + MO1-cdk2 ZDB-PUB-210624-7
- cdx4 (caudal type homeobox 4): (mislocalised posteriorly) cdx4<hi2188aTg/+> ZDB-PUB-080226-20; (mislocalised posteriorly) cdx4<hi2188aTg/hi2188aTg> ZDB-PUB-080226-20
- celf1 (cugbp, Elav-like family member 1): (aplastic/hypoplastic) ha01Tg + MO1-celf1 + MO2-celf1 ZDB-PUB-130906-3; (aplastic/hypoplastic) WT + MO1-celf1 + MO2-celf1 ZDB-PUB-130906-3
- fhl1b (four and a half LIM domains 1b): (increased distribution) WT + MO1-fhl1b + MO2-fhl1b ZDB-PUB-160205-2
- gmnn (geminin DNA replication inhibitor): (increased amount) AB + MO2-gmnn ZDB-PUB-210624-7; (increased amount) gmnn<cq84/cq84> ZDB-PUB-210624-7; (cell cycle G1/S phase transition decreased process quality) s870Tg/s870Tg; w141Tg/w141Tg + MO2-gmnn ZDB-PUB-210624-7
- grk5l (G protein-coupled receptor kinase 5 like): (mislocalised) WT + MO1-grk5l ZDB-PUB-130904-35
- lamb1a (laminin subunit beta 1a): (bilateral symmetry) lamb1a<s804/s804>; s854Tg ZDB-PUB-130709-51; (bilateral symmetry) lamb1a<s804/s804> ZDB-PUB-130709-51
- mib1 (MIB E3 ubiquitin protein ligase 1): (decreased amount) mib1<ta52b/ta52b> ZDB-PUB-150904-11; (increased amount) mib1<ta52b/ta52b> ZDB-PUB-150904-11; (absent) mib1<ta52b/ta52b> ZDB-PUB-150904-11
- net1 (neuroepithelial cell transforming 1): (decreased amount) TU + MO1-net1 ZDB-PUB-170806-6
- nkx6-1 (NK6 homeobox 1): (has fewer parts of type endocrine cell) AB + MO1-nkx6.1 + MO2-nkx6.1 ZDB-PUB-100211-2
- nkx6-2 (NK6 homeobox 2): (has fewer parts of type endocrine cell) AB + MO3-nkx6.2 + MO4-nkx6.2 ZDB-PUB-100211-2
- pbx1a (pre-B-cell leukemia homeobox 1a): (physical object quality) WT + MO1-pbx1a ZDB-PUB-100202-11
- shha (sonic hedgehog signaling molecule a): (decreased amount) AB + MO1-shha ZDB-PUB-210624-7
- smo (smoothened, frizzled class receptor): (hypoplastic) smo<b641/b641> (AB) ZDB-PUB-010905-3

Phenotype: pancreas primordium
Embryonic structure that develops into the pancreatic bud.
Identifier: ZFA:0000254
Synonyms: pancreatic anlage
Parent terms: is a embryonic structure; part of pancreatic system
